NEVIRAPINE
Homo sapiens, Harmonizome dataset DGIdb Drug Targets 2026

Link: https://dgidb.org/results?searchType=drug&searchTerms=NEVIRAPINE
Set type: drug
Association: protein-drug associations by data aggregation and curation
Measurement: association by data aggregation

Genes (20):
TCF19, POLR3G, TRAF3IP2, CCHCR1, ADIPOQ, NR1I3, HLA-DQB1, APOB, NAT2, ABCC3, CYP2B6, ABCC2, ABCC1, ABCG2, ABCB1, CYP2C19, CYP2C9, CYP1A2, CYP2D6, CYP3A4
